Disease: hereditary night blindness
Species: Rattus norvegicus
Database: Alliance of Genome Resources disease annotations
Identifier: DOID:8498
Synonyms: congenital night blindness; Oguchi's disease; Oguchi disease; Stationary night blindness, Oguchi type
Parent terms: is a night blindness; is a Hereditary Eye Diseases
Child terms with annotated genes: congenital stationary night blindness (16)
Evidence codes: IEA electronic annotation

Associated genes (1):
- Sag (S-antigen visual arrestin): implicated via orthology, IEA based on SAG (Hsa)

Further genes annotated to more specific terms (15):
- Cabp4 (calcium binding protein 4)
- Cacna1f (calcium voltage-gated channel subunit alpha1 F)
- Gnat1 (G protein subunit alpha transducin 1)
- Gnb3 (G protein subunit beta 3)
- Gpr179 (G protein-coupled receptor 179)
- Grk1 (G protein-coupled receptor kinase 1)
- Grm6 (glutamate metabotropic receptor 6)
- Gucy2e (guanylate cyclase 2E)
- Lrit3 (leucine-rich repeat, Ig-like and transmembrane domains 3)
- Nyx (nyctalopin)
- Pde6b (phosphodiesterase 6B)
- Rho (rhodopsin)
- Slc24a1 (solute carrier family 24 member 1)
- Trpm1 (transient receptor potential cation channel, subfamily M, member 1)
- Trpv3 (transient receptor potential cation channel, subfamily V, member 3)
